Organism: Drosophila melanogaster
Source: Gene Ontology annotations
Aspect: biological process
Evidence codes: IBA biological aspect of ancestor; IEA electronic annotation; IMP mutant phenotype

Genes annotated directly (2):
- Rab5 (Rab5): acts upstream of or within negative effect, IMP (occurs in synaptic vesicle) PMID:12876219
- Sar1 (Secretion-associated Ras-related 1): involved in, IBA

Genes annotated directly: involved in, IEA (5):
- lt (light)
- Chc (Clathrin heavy chain)
- Vps8 (Vacuolar protein sorting 8)
- Vps39 (Vacuolar protein sorting 39)
- dor (deep orange)

Further genes annotated to more specific terms (128):
rush, SH3PX1, Syx7, Vta1, TER94, dop, Vps11, Sec24AB, Vps2, Shrm, Syx5, Usp8, Snap25, g, sau, CG1407, Rab7, ref(2)P, Rab2, Sec22, Snap24, Arl1, Vps25, Vha68-2, Vps24,
Vps60, Sec16, Sec31, Arl8, CDase, Blos3, Vps16A, ClC-c, Muted, Hrs, Mvb12, Rme-8, Syx16, Chmp1, Epg5, ArfGAP3, Blos4, CG8841, Pi4KIIalpha, Vps20, Bet1, Syx17, Vps28, nSyb, Syx1A,
Membrin, Tango1, Ykt6, AP-1mu, Rab11, shrb, Ocrl, Vsp37A, Snx6, aus, Vps36, Sec24CD, Syx13, Gos28, Snapin, comt, AP-1gamma, Fmr1, Syt4, Pten, Vps45, CHMP2B, Svip, Plekhm1, Blos2,
Syx6, lap, B-H1, fws, SWIP, Stam, Strump, Tusp, Sec13, Syx8, Torsin, Rab32, shi, Vps4, PLCXD, Vamp7, Syb, Atg16, unc-104, car, Rab14, TSG101, Syt7, sktl, WASp,
scat, lsn, Dysb, Rbsn-5, alphaSnap, VhaAC45RP, Hsp83, Vti1a, Vha13, Snap29, Rab35, Pgant4, IPIP, Pldn, Yip1d1, Vps37B, Stip1, Atg5, ca, Blos1, Syx4, Vps16B, Strip, p115, Sec23,
B-H2, CG5498, RabX1

GO term: vesicle organization
A process that is carried out at the cellular level which results in the assembly, arrangement of constituent parts, or disassembly of a vesicle.
Identifier: GO:0016050
Synonyms: vesicle organisation
Parent terms: is a organelle organization
Child terms with annotated genes: phagolysosome assembly (6); vesicle budding from membrane (18); vesicle coat assembly (4); vesicle fusion (57); endosome organization (43); synaptic vesicle maturation (4); secretory granule organization (10); pigment granule organization (19)
